Cell type: Podocyte, Fetal kidney
Species: Homo sapiens
Database: CellMarker 2.0
Cell Ontology: CL:0000653
Papers: Single-cell transcriptomics reveals gene expression dynamics of human fetal kidney development. PLoS biology 2019 (PMID 30789893)
Tissue: Fetal kidney
Condition: normal

Marker genes (4):
- TPPP3 (tubulin polymerization promoting protein family member 3): experiment (PMID 30789893)
- THSD7A (thrombospondin type 1 domain containing 7A): experiment (PMID 30789893)
- PTPRO (protein tyrosine phosphatase receptor type O): experiment (PMID 30789893)
- PALS1 (protein associated with LIN7 1, MAGUK p55 family member): reported as MPP5; experiment (PMID 30789893)
